Organism: Homo sapiens
Source: DrugCentral

Targets (4):
- PDE4A (phosphodiesterase 4A): pIC50 9.46; enzyme
- PDE4B (phosphodiesterase 4B): pIC50 9.4; enzyme
- PDE4C (phosphodiesterase 4C): inhibitor; mechanism of action; pIC50 9.1; enzyme
- PDE4D (phosphodiesterase 4D): pIC50 9.57; enzyme

Compound: roflumilast
